Gene list: CD4+ T Cell Blood Human
Species: Homo sapiens
Database: Enrichr library CellMarker 2024
Set type: marker genes of a cell type
Resource: http://bio-bigdata.hrbmu.edu.cn/CellMarker/

Genes (40):
- CCR6 (C-C motif chemokine receptor 6)
- CCR7 (C-C motif chemokine receptor 7)
- CD27 (CD27 molecule)
- CD3D (CD3 delta subunit of T-cell receptor complex)
- CD3E (CD3 epsilon subunit of T-cell receptor complex)
- CD4 (CD4 molecule)
- CD79A (CD79a molecule)
- CDKN2A (cyclin dependent kinase inhibitor 2A)
- CDR2 (cerebellar degeneration related protein 2)
- EEIG1 (estrogen-induced osteoclastogenesis regulator 1)
- EGFR (epidermal growth factor receptor)
- EN1 (engrailed homeobox 1)
- ERAP1 (endoplasmic reticulum aminopeptidase 1)
- ERAP2 (endoplasmic reticulum aminopeptidase 2)
- FOXO3 (forkhead box O3)
- IDH1 (isocitrate dehydrogenase (NADP(+)) 1)
- IKZF2 (IKAROS family zinc finger 2)
- IL10 (interleukin 10)
- IL32 (interleukin 32)
- IL7R (interleukin 7 receptor)
- IRF7 (interferon regulatory factor 7)
- IRF8 (interferon regulatory factor 8)
- IRF9 (interferon regulatory factor 9)
- KLRB1 (killer cell lectin like receptor B1)
- LRRN3 (leucine rich repeat neuronal 3)
- LTB (lymphotoxin beta)
- MEIS2 (Meis homeobox 2)
- OAS1 (2'-5'-oligoadenylate synthetase 1)
- OAS2 (2'-5'-oligoadenylate synthetase 2)
- PTGDR2 (prostaglandin D2 receptor 2)
- PTPRC (protein tyrosine phosphatase receptor type C)
- RNF43 (ring finger protein 43)
- SELL (selectin L)
- SOHLH2 (spermatogenesis and oogenesis specific basic helix-loop-helix 2)
- STAT2 (signal transducer and activator of transcription 2)
- TNFSF13 (TNF superfamily member 13)
- TRIM21 (tripartite motif containing 21)
- ZFP36 (ZFP36 zinc finger CCCH-type)
- ZFP36L1 (ZFP36 like 1 zinc finger CCCH-type)
- ZNRF3 (zinc and ring finger 3)
